Organism: Homo sapiens
Source: miEAA, GO Annotations indirect mature

microRNAs (188):
hsa-miR-24-3p, hsa-miR-4664-3p, hsa-miR-302c-5p, hsa-miR-5002-5p, hsa-miR-30e-5p, hsa-miR-579-3p, hsa-miR-4722-3p, hsa-miR-6760-5p, hsa-miR-6501-5p, hsa-miR-6736-3p, hsa-miR-17-5p, hsa-miR-335-3p, hsa-miR-4667-3p, hsa-miR-519d-3p, hsa-miR-19a-5p, hsa-miR-4726-5p, hsa-miR-6733-3p, hsa-miR-588, hsa-miR-302a-3p, hsa-miR-548am-3p, hsa-miR-6754-5p, hsa-miR-5698, hsa-miR-146b-5p, hsa-miR-93-5p, hsa-miR-664b-3p,
hsa-miR-7844-5p, hsa-miR-873-5p, hsa-miR-519c-3p, hsa-miR-5696, hsa-miR-607, hsa-miR-548ah-3p, hsa-miR-519a-3p, hsa-miR-6895-5p, hsa-miR-19b-2-5p, hsa-miR-30b-5p, hsa-miR-3938, hsa-miR-548j-3p, hsa-miR-6747-3p, hsa-miR-744-5p, hsa-miR-186-5p, hsa-miR-6772-3p, hsa-miR-1180-3p, hsa-miR-4430, hsa-miR-186-3p, hsa-miR-3908, hsa-miR-6843-3p, hsa-miR-6506-5p, hsa-miR-548an, hsa-miR-526b-3p, hsa-miR-877-3p,
hsa-miR-211-3p, hsa-miR-573, hsa-miR-4497, hsa-miR-205-3p, hsa-miR-1976, hsa-miR-6744-3p, hsa-miR-520h, hsa-miR-1227-5p, hsa-miR-6787-3p, hsa-miR-5587-3p, hsa-miR-372-3p, hsa-miR-3671, hsa-miR-3613-3p, hsa-miR-580-5p, hsa-miR-4284, hsa-miR-7977, hsa-miR-619-5p, hsa-miR-3937, hsa-miR-590-3p, hsa-miR-7855-5p, hsa-miR-23a-3p, hsa-miR-4731-5p, hsa-miR-512-3p, hsa-miR-7153-5p, hsa-miR-4751,
hsa-miR-520g-3p, hsa-miR-548aj-3p, hsa-miR-520d-3p, hsa-miR-3652, hsa-miR-192-5p, hsa-miR-2276-3p, hsa-miR-503-5p, hsa-miR-373-3p, hsa-miR-15b-5p, hsa-miR-4755-3p, hsa-miR-548x-3p, hsa-miR-6786-3p, hsa-miR-3622a-3p, hsa-miR-302d-3p, hsa-miR-182-5p, hsa-miR-6848-3p, hsa-miR-3135b, hsa-miR-302c-3p, hsa-miR-520a-3p, hsa-miR-589-5p, hsa-miR-6731-5p, hsa-miR-642a-5p, hsa-miR-2054, hsa-miR-20a-5p, hsa-miR-6727-3p,
hsa-miR-6878-3p, hsa-miR-889-3p, hsa-miR-744-3p, hsa-miR-122-3p, hsa-miR-3120-3p, hsa-miR-3187-3p, hsa-miR-548aq-3p, hsa-miR-504-3p, hsa-miR-4757-5p, hsa-miR-6499-3p, hsa-miR-367-5p, hsa-miR-605-3p, hsa-miR-143-5p, hsa-miR-4640-5p, hsa-miR-4448, hsa-miR-1267, hsa-miR-140-3p, hsa-miR-122-5p, hsa-miR-8085, hsa-miR-4268, hsa-miR-302b-3p, hsa-miR-1250-3p, hsa-miR-520c-3p, hsa-miR-4441, hsa-miR-4803,
hsa-miR-423-3p, hsa-miR-1236-3p, hsa-miR-5193, hsa-miR-153-5p, hsa-miR-302e, hsa-miR-106a-5p, hsa-miR-5589-5p, hsa-miR-6802-3p, hsa-miR-587, hsa-miR-6504-3p, hsa-miR-20b-5p, hsa-miR-5004-5p, hsa-miR-1343-3p, hsa-miR-150-5p, hsa-miR-1470, hsa-miR-6881-3p, hsa-miR-5007-5p, hsa-miR-1247-3p, hsa-miR-4435, hsa-miR-215-5p, hsa-miR-4786-3p, hsa-miR-7843-3p, hsa-miR-30d-5p, hsa-miR-30a-5p, hsa-miR-3616-5p,
hsa-miR-1224-3p, hsa-miR-193b-3p, hsa-miR-1298-5p, hsa-miR-3622b-3p, hsa-miR-6799-5p, hsa-miR-548ae-3p, hsa-miR-3943, hsa-miR-6840-5p, hsa-miR-146a-5p, hsa-miR-26b-5p, hsa-miR-130b-5p, hsa-miR-6890-3p, hsa-miR-4423-5p, hsa-miR-519b-3p, hsa-miR-6783-3p, hsa-miR-520b-3p, hsa-miR-4438, hsa-miR-4701-5p, hsa-miR-5089-5p, hsa-miR-2052, hsa-miR-4795-5p, hsa-miR-6807-5p, hsa-miR-6812-3p, hsa-miR-4270, hsa-miR-548s,
hsa-miR-32-3p, hsa-miR-7151-3p, hsa-miR-4710, hsa-miR-4775, hsa-miR-106b-5p, hsa-miR-1224-5p, hsa-miR-3910, hsa-miR-5192, hsa-miR-19b-1-5p, hsa-miR-520e-3p, hsa-miR-212-5p, hsa-miR-30c-5p, hsa-miR-544b

microRNA set: Fanconi anaemia nuclear complex (GO:0043240)
